Regulator: ZFHX3 (zinc finger homeobox 3)
Species: Homo sapiens
Database: RegNetwork

Targets (4):
AFP, CDKN1A, MUC5AC, MYB
